# TBX4 (T-box transcription factor 4)

Organism: Homo sapiens
Source: ChEA3 tissue library, lung
Content: genes co-expressed with the factor in samples of this tissue

Co-expressed genes (300):
CYYR1, GDF10, ADH1B, RASL12, EFCC1, AOC3, ABCA8, BMP5, CD34, EDNRA, A2M, ERG, TNS1, SCN4B, GPC3, LTBP4, KANK2, CD93, NKD1, COL6A6, PTH1R, NPNT, CDH5, VEGFD, ECM2,
SELENOP, TIMP3, C1QTNF7, HSPA12B, ACE, PRELP, ITGA8, GRIA1, ABI3BP, SCN7A, PCDH12, FHL1, CYBRD1, SPARCL1, ROBO4, EDNRB, CIRBP, EPAS1, ARHGEF15, KDR, DAAM2, CGNL1, IGSF10, CLEC14A, TNS2,
BCL6B, FAM162B, KCTD12, SHANK3, LDB2, SGCG, PRDM6, TNXB, FGD5, CLIC5, SLIT2, ADARB1, ADAMTS7P3, SNX1, SLIT3, HEYL, NOTCH4, SPON1, SYNPO, PTPN21, TEK, CBX7, MMRN2, FAM13C, EGFL6,
CDO1, FZD1, RHOJ, CALCOCO1, LIFR, CHRDL1, GIMAP8, SH3D19, MAMDC2, ACVRL1, LYVE1, ARAP3, AXIN2, ADCY4, QKI, TCF21, MYH10, FMO2, MGAT3, DDX17, DOCK6, ARGLU1, MAOB, RSPO2, PTPRB,
ENPP2, RP5-1052I5.2, ARHGAP31, CTDSP2, CTSO, TRPC6, VASH1, KCNK3, ZBTB4, DIPK2B, APLNR, MTARC2, CALCRL, SHROOM4, ADAMTSL2, AQP1, ADAMTS8, ADGRL2, DACH1, FHL5, EMP2, GABBR1, MEF2A, TSPAN12, LMCD1,
LHFPL6, TGFBR2, FBLN1, ETV1, RXFP1, C7, IL33, RTKN2, LUM, FIBIN, RBMS2, HEG1, HLX, PLXND1, TLE2, ANOS1, NXPH3, MEOX2, MGP, PRX, AQP4, ZNF423, TBX5, ZNF300P1, NHSL1,
OR5AK4P, DCHS1, NDNF, RNF146, GAB1, GPRASP1, TBX2, TACC1, NEK7, LGI4, JAM2, RAI2, C1orf198, ADD1, TMEM74B, ZNF662, WNT2, RERG, COL6A5, WWC2, RAMP2, RGL1, PLEKHH2, ITM2B, CD302,
LIMCH1, DPT, ADGRF5, ACTN2, NPR1, SEMA6A, RASIP1, CMKLR1, SH3BP5, LMO7, TMT1A, DOCK4, VSTM4, CCDC85A, MYH11, HLF, DLC1, ARHGEF17, TBC1D2B, LEPR, PLPP3, IL1R1, LTBP2, ANKRD29, SFTPA2,
PDZD2, ENPEP, KIAA0408, SKI, PREX2, SLCO2A1, GRK5, EPB41L2, VWF, ARHGEF2, SFTPA1, WIF1, TMEM132C, COL21A1, DPYSL2, OLFML1, SASH1, SOX7, UBL3, LAMB2, PALD1, PCDHGC3, ENTREP1, SYT15, DKK2,
PTCH1, FBLN5, ZMYND11, BTNL9, RAP1A, RBM6, LBH, CXCL12, RIPOR1, YAP1, HDAC7, CACNA2D2, PCDH17, LAPTM4A, SFTPC, MYO15B, SEMA3G, RGS5, RAB11FIP1, CLEC3B, SLC39A8, CLDN18, NYNRIN, ROBO2, GAS7,
ARAP1, LIMD1, ARHGEF26, LMO2, AEBP1, BMPR2, C1orf115, DCN, VEGFA, CCL14, DISP1, PLAGL1, PLXDC2, THSD1, STAT6, EPB41L5, TGFB3, ARRB1, COLEC12, CASKIN2, CABLES1, ECHDC2, RP11-388K12.3, VIPR1, WSB1,
IGIP, SFTA3, SLC25A27, DTX4, PHF2, PALM2AKAP2, RARRES2, PAPSS2, GUCY1A2, RPS6KA2, NEBL, PTPRD, LAMP3, ARL5AP3, FHOD1, LMTK1, PRKAR1A, BMPER, BCL2L2, TOM1L2, FOXO4, SLC34A2, APOL3, SLC40A1, COL5A3
